PMC8070584-cancers-13-01860.nxml--MR NR3C2
Homo sapiens, Enrichr library Rummagene transcription factors

Study: PMC8070584
Set type: gene sets mined from supplementary tables of open-access papers
Resource: https://rummagene.com/

Genes (40):
TCF4 MSC PBX3 HEY2 SMAD9 MEF2C SOX17 CEBPB ESRRB HOXC11 AFF3 ETV1 MYT1L MEOX2 BMAL2 CREB3L1 PAX7 RUNX3 ETS1 ETV4 RUNX1 SALL1 ARNT2 BACH2 MEIS2
TCF7L2 NKX2-2 NR0B1 LMO1 HIVEP3 NR2F1 SNAI2 SMAD6 ZBTB25 PRDM1 MAF GLI3 HOXB9 PKNOX2 MYT1
